hydrolase activity, acting on carbon-nitrogen (but not peptide) bonds, in linear amidines
Aspergillus nidulans FGSC A4, Gene Ontology annotations

Catalysis of the hydrolysis of any non-peptide carbon-nitrogen bond in a linear amidine, a compound of the form R-C(=NH)-NH2.

Identifier: GO:0016813
Parent terms: is a hydrolase activity, acting on carbon-nitrogen (but not peptide) bonds
Child terms with annotated genes: allantoicase activity (1); arginase activity (1); agmatinase activity (3); allantoate deiminase activity (2); guanidinobutyrase activity (1)
Aspect: molecular function
Evidence codes: IEA electronic annotation

Genes annotated directly: enables, IEA (5):
- agaA
- ANIA_03707 (M20 family metallo-hydrolase)
- ANIA_06869 (agmatinase)
- ANIA_07488 (agmatinase)
- ANIA_10932 (M20 family metallo-hydrolase)

Further genes annotated to more specific terms (2):
ANIA_03104 ANIA_07669
